Organism: Homo sapiens
Source: miEAA, miRPathDB GO Biological process mature

microRNAs (6):
hsa-miR-205-5p, hsa-miR-34a-3p, hsa-miR-708-5p, hsa-miR-199a-5p, hsa-miR-490-5p, hsa-miR-29b-3p

microRNA set: neuron maturation
